# NICLOSAMIDE

Organism: Homo sapiens
Source: Harmonizome dataset DGIdb Drug Targets 2026
Set type: drug
Association: protein-drug associations by data aggregation and curation
Measurement: association by data aggregation

Genes (27):
- FZD1 (frizzled class receptor 1)
- KCNT1 (potassium sodium-activated channel subfamily T member 1)
- APC (APC regulator of Wnt signaling pathway)
- GNAS (GNAS complex locus)
- STAT3 (signal transducer and activator of transcription 3)
- PKM (pyruvate kinase M1/2)
- AHR (aryl hydrocarbon receptor)
- THPO (thrombopoietin)
- RXRA (retinoid X receptor alpha)
- TSHR (thyroid stimulating hormone receptor)
- SMN2 (survival of motor neuron 2, centromeric)
- SMN1 (survival of motor neuron 1, telomeric)
- NPC1 (NPC intracellular cholesterol transporter 1)
- RAB9A (RAB9A, member RAS oncogene family)
- HIF1A (hypoxia inducible factor 1 subunit alpha)
- MTOR (mechanistic target of rapamycin kinase)
- ATXN2 (ataxin 2)
- IDH1 (isocitrate dehydrogenase (NADP(+)) 1)
- CYP2C9 (cytochrome P450 family 2 subfamily C member 9)
- MAPT (microtubule associated protein tau)
- TP53 (tumor protein p53)
- GMNN (geminin DNA replication inhibitor)
- CYP1A2 (cytochrome P450 family 1 subfamily A member 2)
- CYP2D6 (cytochrome P450 family 2 subfamily D member 6 (gene/pseudogene))
- NFE2L2 (NFE2 like bZIP transcription factor 2)
- EHMT2 (euchromatic histone lysine methyltransferase 2)
- CYP3A4 (cytochrome P450 family 3 subfamily A member 4)

Link: https://dgidb.org/results?searchType=drug&searchTerms=NICLOSAMIDE
